Organism: Homo sapiens
Source: DisGeNET, curated associations
Class: Disease or Syndrome

Associated genes (12):
- CCK (cholecystokinin): score 0.31; CTD; 1 papers
- ABCC2 (ATP binding cassette subfamily C member 2): score 0.30; CTD; 1 papers
- CSF3 (colony stimulating factor 3): score 0.30; CTD; 1 papers
- EDN1 (endothelin 1): score 0.30; CTD; 1 papers
- GAST (gastrin): score 0.30; CTD; 1 papers
- MTHFR (methylenetetrahydrofolate reductase): score 0.30; CTD; 1 papers
- MTR (5-methyltetrahydrofolate-homocysteine methyltransferase): score 0.30; CTD; 1 papers
- MYLK (myosin light chain kinase): score 0.30; CTD; 1 papers
- NFE2L2 (NFE2 like bZIP transcription factor 2): score 0.30; CTD; 1 papers
- POMC (proopiomelanocortin): score 0.30; CTD; 1 papers
- KEAP1 (kelch like ECH associated protein 1): score 0.30; CTD; 1 papers
- CHD8 (chromodomain helicase DNA binding protein 8): score 0.30; CTD; 1 papers

Disease: Functional Gastrointestinal Disorders
UMLS: C0559031
